Gene set: attenuation of gpcr signaling
Species: Homo sapiens
Database: Harmonizome dataset Biocarta Pathways
Link: http://cgap.nci.nih.gov/Pathways/BioCarta/h_agpcrPathway
Set type: pathway
Association: protein-pathway associations from curated pathways
Measurement: association by literature curation

Genes (13):
- ARRB1 (arrestin beta 1)
- GNAS (GNAS complex locus)
- GNB1 (G protein subunit beta 1)
- GNGT1 (G protein subunit gamma transducin 1)
- GRK4 (G protein-coupled receptor kinase 4)
- PRKACB (protein kinase cAMP-activated catalytic subunit beta)
- PRKACG (protein kinase cAMP-activated catalytic subunit gamma)
- PRKAR1A (protein kinase cAMP-dependent type I regulatory subunit alpha)
- PRKAR1B (protein kinase cAMP-dependent type I regulatory subunit beta)
- PRKAR2A (protein kinase cAMP-dependent type II regulatory subunit alpha)
- PRKAR2B (protein kinase cAMP-dependent type II regulatory subunit beta)
- PRKCA (protein kinase C alpha)
- PRKCB (protein kinase C beta)
